Organism: Mus musculus
Source: Alliance of Genome Resources curated wild-type expression
Aspect: anatomical structure

Genes expressed here (126):
- Abcf1 (ATP-binding cassette, sub-family F member 1): (TS28, knock-in reporter) PMID:28542262
- Acta2 (actin alpha 2, smooth muscle, aorta): (TS26, immunohistochemistry) PMID:26231217; (TS25, immunohistochemistry) PMID:26212757
- Acvrl1 (activin A receptor, type II-like 1): (TS28, knock-in reporter)
- Adamts10 (ADAM metallopeptidase with thrombospondin type 1 motif 10): (TS27, knock-in reporter) PMID:30201140
- Adamts9 (ADAM metallopeptidase with thrombospondin type 1 motif 9): (TS27, RNA in situ) PMID:27687499
- Adgrb2 (adhesion G protein-coupled receptor B2): (TS28, knock-in reporter)
- Adgre5 (adhesion G protein-coupled receptor E5): (TS28, knock-in reporter)
- Adipor2 (adiponectin receptor 2): (TS28, knock-in reporter)
- Aldh1a1 (aldehyde dehydrogenase family 1, subfamily A1): (TS27, RNA in situ) PMID:19449303
- Atp6v0a1 (ATPase, H+ transporting, lysosomal V0 subunit A1): (TS28, immunohistochemistry) PMID:20711468
- Atp6v0a2 (ATPase, H+ transporting, lysosomal V0 subunit A2): (TS28, immunohistochemistry) PMID:20711468
- Atp8a1 (ATPase phospholipid transporting 8A1): (TS28, knock-in reporter)
- B130021B11Rik (RIKEN cDNA B130021B11 gene): (TS27, RNA in situ) PMID:19449303
- Bmp7 (bone morphogenetic protein 7): (TS27, RNA in situ) PMID:19449303
- Bsg (basigin): (TS27, immunohistochemistry) PMID:15037112; (TS28, immunohistochemistry) PMID:15037112; 1 more
- C1qtnf5 (C1q and tumor necrosis factor related protein 5): (TS28, RT-PCR) PMID:17122142; (TS28, immunohistochemistry) PMID:17122142
- Cacng4 (calcium channel, voltage-dependent, gamma subunit 4): (TS28, knock-in reporter)
- Capn7 (calpain 7): (TS28, knock-in reporter)
- Ccnd2 (cyclin D2): (TS28, RNA in situ) PMID:15226823; (TS27, RNA in situ) PMID:15226823; 2 more
- Ccnd3 (cyclin D3): (TS27, RNA in situ) PMID:15226823; (TS27, RNA in situ) PMID:19449303; 1 more
- Cd63 (CD63 antigen): (TS26, RNA in situ) PMID:15226823; (TS27, RNA in situ) PMID:15226823
- Cdh11 (cadherin 11): (TS26, RNA in situ) PMID:11180952
- Cdkn1c (cyclin dependent kinase inhibitor 1C): (TS28, RNA in situ) PMID:10446277
- Celsr2 (cadherin, EGF LAG seven-pass G-type receptor 2): (TS28, knock-in reporter)
- Cerk (ceramide kinase): (TS28, RT-PCR) PMID:23142158
- Cerkl (ceramide kinase-like): (TS28, RT-PCR) PMID:23142158
- Cited4 (Cbp/p300-interacting transactivator, with Glu/Asp-rich carboxy-terminal domain, 4): (TS28, RNA in situ) PMID:15226823; (TS27, RNA in situ) PMID:15226823
- Col2a1 (collagen, type II, alpha 1): (TS26, RNA in situ) PMID:9112989; (TS28, RNA in situ) PMID:11527931
- Col4a1 (collagen, type IV, alpha 1): (TS25, immunohistochemistry) PMID:7678834; (TS28, immunohistochemistry) PMID:7678834; 1 more
- Col9a1 (collagen, type IX, alpha 1): (TS25, RNA in situ) PMID:11527931
- Col9a2 (collagen, type IX, alpha 2): (TS28, RNA in situ) PMID:11527931; (TS25, RNA in situ) PMID:11527931
- Col9a3 (collagen, type IX, alpha 3): (TS25, RNA in situ) PMID:11527931; (TS28, RNA in situ) PMID:11527931
- Crhbp (corticotropin releasing hormone binding protein): (TS26, RNA in situ) PMID:15226823; (TS27, RNA in situ) PMID:15226823; 1 more
- Cyp1b1 (cytochrome P450, family 1, subfamily b, polypeptide 1): (TS27, immunohistochemistry) PMID:17325023
- Dct (dopachrome tautomerase): (TS27, RT-PCR) PMID:39293448; (TS27, RNA in situ) PMID:7619726
- Dkk1 (dickkopf WNT signaling pathway inhibitor 1): (TS27, RNA in situ) PMID:15053977
- Dkk2 (dickkopf WNT signaling pathway inhibitor 2): (TS27, RNA in situ) PMID:15053977
- Dkk3 (dickkopf WNT signaling pathway inhibitor 3): (TS28, RNA in situ) PMID:10570958; (TS27, RNA in situ) PMID:15053977
- Dll1 (delta like canonical Notch ligand 1): (TS25, RNA in situ) PMID:19191219; (TS28, RNA in situ) PMID:24148613
- Eno1 (enolase 1, alpha non-neuron): (TS26, RNA in situ) PMID:15226823; (TS27, RNA in situ) PMID:15226823
- Esrra (estrogen related receptor, alpha): (TS28, knock-in reporter)
- Esrrg (estrogen-related receptor gamma): (TS28, knock-in reporter)
- Ftl1 (ferritin light polypeptide 1): (TS28, RNA in situ) PMID:15226823; (TS27, RNA in situ) PMID:15226823
- Fzd1 (frizzled class receptor 1): (TS28, knock-in reporter)
- Fzd4 (frizzled class receptor 4): (TS26, RNA in situ) PMID:15226823; (TS28, RNA in situ) PMID:15226823; 1 more
- Fzd8 (frizzled class receptor 8): (TS28, knock-in reporter)
- Gabrq (gamma-aminobutyric acid type A receptor subunit theta): (TS28, knock-in reporter)
- Gatad1 (GATA zinc finger domain containing 1): (TS27, RNA in situ) PMID:12062807; (TS28, RNA in situ) PMID:12062807
- Gja1 (gap junction protein, alpha 1): (TS27, immunohistochemistry) PMID:18946008
- Gpr143 (G protein-coupled receptor 143): (TS26, RNA in situ) PMID:11095635
- Gpsm2 (G-protein signalling modulator 2 (AGS3-like, C. elegans)): (TS28, RT-PCR) PMID:19122831
- Gria3 (glutamate receptor, ionotropic, AMPA3 (alpha 3)): (TS28, knock-in reporter)
- Grik5 (glutamate receptor, ionotropic, kainate 5 (gamma 2)): (TS28, knock-in reporter)
- Grk5 (G protein-coupled receptor kinase 5): (TS28, knock-in reporter)
- Gsk3b (glycogen synthase kinase 3 beta): (TS28, knock-in reporter)
- Gtf2ird1 (general transcription factor II I repeat domain-containing 1): (TS27, knock-in reporter) PMID:17239664
- H19 (H19, imprinted maternally expressed transcript): (TS27, RNA in situ) PMID:19449303
- Hes1 (hes family bHLH transcription factor 1): (TS28, RNA in situ) PMID:24148613
- Hsd17b11 (hydroxysteroid (17-beta) dehydrogenase 11): (TS27, RNA in situ) PMID:19449303
- Igf2 (insulin-like growth factor 2): (TS27, RNA in situ) PMID:15226823; (TS27, RNA in situ) PMID:19449303
- Kcnh5 (potassium voltage-gated channel, subfamily H (eag-related), member 5): (TS28, knock-in reporter)
- Lats2 (large tumor suppressor 2): (TS28, knock-in reporter)
- Lhx2 (LIM homeobox protein 2): (TS25, RNA in situ) PMID:11641222
- Lmbr1l (limb region 1 like): (TS28, knock-in reporter)
- Ltbp1 (latent transforming growth factor beta binding protein 1): (TS27, RNA in situ) PMID:19449303
- Ltbp2 (latent transforming growth factor beta binding protein 2): (TS28, immunohistochemistry) PMID:19361779
- Maob (monoamine oxidase B): (TS26, RNA in situ) PMID:12900932
- Mapkapk2 (MAP kinase-activated protein kinase 2): (TS28, knock-in reporter)
- Mirlet7d (microRNA let7d): (TS27, RNA in situ) PMID:31653921
- Mmp16 (matrix metallopeptidase 16): (TS28, knock-in reporter)
- Msx1 (msh homeobox 1): (TS26, RNA in situ) PMID:1682128
- Mtmr1 (myotubularin related protein 1): (TS28, knock-in reporter)
- Mtmr2 (myotubularin related protein 2): (TS28, knock-in reporter)
- Necab2 (N-terminal EF-hand calcium binding protein 2): (TS25, RNA in situ) PMID:11641222
- Nectin3 (nectin cell adhesion molecule 3): (TS27, RNA in situ) PMID:21769484; (TS26, immunohistochemistry) PMID:21769484
- Nes (nestin): (TS25, RNA in situ) PMID:10842089; (TS25, immunohistochemistry) PMID:10842089
- Ninj1 (ninjurin 1): (TS27, RNA in situ) PMID:19449303
- Npnt (nephronectin): (TS27, RNA in situ) PMID:19449303
- Oca2 (oculocutaneous albinism II): (TS26, RNA in situ) PMID:11095635
- Optc (opticin): (TS25, RNA in situ) PMID:11527931
- Otx2 (orthodenticle homeobox 2): (TS28, RNA in situ) PMID:24148613
- Palmd (palmdelphin): (TS26, RNA in situ) PMID:16765103
- Pax6 (paired box 6): (TS28, immunohistochemistry) PMID:16765103; (TS28, RNA in situ) PMID:24148613; 1 more
- Pecam1 (platelet/endothelial cell adhesion molecule 1): (TS28, immunohistochemistry) PMID:20711468
- Penk (preproenkephalin): (TS26, RNA in situ) PMID:11180952
- Ppm1f (protein phosphatase 1F (PP2C domain containing)): (TS28, knock-in reporter)
- Ppm1g (protein phosphatase 1G (formerly 2C), magnesium-dependent, gamma isoform): (TS28, knock-in reporter)
- Psap (prosaposin): (TS28, RNA in situ) PMID:7992842
- Ptgds (prostaglandin D2 synthase (brain)): (TS28, RNA in situ) PMID:15226823; (TS27, RNA in situ) PMID:15226823; 1 more
- Rax (retina and anterior neural fold homeobox): (TS28, RNA in situ) PMID:24148613; (TS28, RNA in situ) PMID:16765103
- Rdh10 (retinol dehydrogenase 10 (all-trans)): (TS26, RNA in situ) PMID:18399539
- Rdh11 (retinol dehydrogenase 11): (TS28, RT-PCR) PMID:18326732
- Rdh12 (retinol dehydrogenase 12): (TS28, RT-PCR) PMID:18326732
- Rere (arginine glutamic acid dipeptide (RE) repeats): (TS25, immunohistochemistry) PMID:33742727
- Rgs5 (regulator of G-protein signaling 5): (TS28, knock-in reporter)
- Rhbdf1 (rhomboid 5 homolog 1): (TS27, RNA in situ) PMID:19449303
- Sema6c (sema domain, transmembrane domain (TM), and cytoplasmic domain, (semaphorin) 6C): (TS28, knock-in reporter)
- Sgk1 (serum/glucocorticoid regulated kinase 1): (TS26, RNA in situ) PMID:15226823; (TS27, RNA in situ) PMID:15226823
- Six3 (sine oculis-related homeobox 3): (TS28, RNA in situ) PMID:16765103; (TS28, RNA in situ) PMID:24148613; 1 more
- Six6 (sine oculis-related homeobox 6): (TS28, RNA in situ) PMID:24148613
- Slc16a1 (solute carrier family 16 (monocarboxylic acid transporters), member 1): (TS27, immunohistochemistry) PMID:15037112; (TS28, immunohistochemistry) PMID:15037112
- Slc6a9 (solute carrier family 6 (neurotransmitter transporter, glycine), member 9): (TS28, knock-in reporter)
- Slc7a8 (solute carrier family 7 (cationic amino acid transporter, y+ system), member 8): (TS28, knock-in reporter)
- Slc9a6 (solute carrier family 9 (sodium/hydrogen exchanger), member 6): (TS28, knock-in reporter)
- Sumo2 (small ubiquitin-like modifier 2): (TS28, immunohistochemistry) PMID:24706897
- Sumo3 (small ubiquitin-like modifier 3): (TS28, immunohistochemistry) PMID:24706897
- Sybu (syntabulin (syntaxin-interacting)): (TS28, immunohistochemistry) PMID:16750881
- Tcf7 (transcription factor 7, T cell specific): (TS28, RNA in situ) PMID:15226823; (TS27, RNA in situ) PMID:15226823
- Tcirg1 (T cell, immune regulator 1, ATPase, H+ transporting, lysosomal V0 protein A3): (TS28, immunohistochemistry) PMID:20711468
- Tcn2 (transcobalamin 2): (TS27, RNA in situ) PMID:19449303
- Tgfb2 (transforming growth factor, beta 2): (TS27, RNA in situ) PMID:19449303
- Tgfbr1 (transforming growth factor, beta receptor I): (TS28, knock-in reporter)
- Tsc22d1 (TSC22 domain family, member 1): (TS27, RNA in situ) PMID:19449303
- Tyr (tyrosinase): (TS26, RNA in situ) PMID:11095635
- Vcl (vinculin): (TS27, RNA in situ) PMID:19449303
- Vegfa (vascular endothelial growth factor A): (TS26, knock-in reporter) PMID:23081980
- Vsx2 (visual system homeobox 2): (TS28, RNA in situ) PMID:24148613; (TS28, RNA in situ) PMID:11731243
- Wfdc1 (WAP four-disulfide core domain 1): (TS27, RNA in situ) PMID:19449303
- Wnt2b (wingless-type MMTV integration siteWNT): (TS26, RNA in situ) PMID:15226823; (TS27, RNA in situ) PMID:15226823; 1 more
- Wnt5a (WNT family member 5A): (TS27, RNA in situ) PMID:15053977; (TS28, RNA in situ) PMID:15053977
- Wnt5b (WNT family member 5B): (TS27, RNA in situ) PMID:15053977; (TS28, RNA in situ) PMID:15053977
- Wnt7a (WNT family member 7A): (TS28, RNA in situ) PMID:15053977; (TS27, RNA in situ) PMID:15053977
- Wnt8a (WNT family member 8A): (TS27, RNA in situ) PMID:15053977; (TS28, RNA in situ) PMID:15053977
- Wnt8b (WNT family member 8B): (TS28, RNA in situ) PMID:15053977; (TS27, RNA in situ) PMID:15053977
- Zic1 (zinc finger protein of the cerebellum 1): (TS27, RNA in situ) PMID:19449303
- Zic2 (zinc finger protein of the cerebellum 2): (TS27, RNA in situ) PMID:19449303

Further genes annotated to more specific terms (11):
Atp6v0a4 Atp6v1b1 Cdh2 Cdh3 Dapl1 Kdr Myoc Pde2a Prelp Slc3a2 Slc7a11

Structure: ciliary body
Identifier: EMAPA:19065
Parent terms: part of uvea; part of eye anterior segment
Child terms with annotated genes: ciliary epithelium (20); ciliary stroma (3)
